# Mixed bipolar I disorder

Organism: Homo sapiens
Source: DisGeNET, all sources
Class: Mental or Behavioral Dysfunction

Score 0.1 to 0.3 (7):
- ATP1A3 (ATPase Na+/K+ transporting subunit alpha 3)
- CAMK2A (calcium/calmodulin dependent protein kinase II alpha)
- ACE (angiotensin I converting enzyme)
- HTR2A (5-hydroxytryptamine receptor 2A)
- POLG (DNA polymerase gamma, catalytic subunit)
- S100B (S100 calcium binding protein B)
- CLOCK (clock circadian regulator)

UMLS: C0236780
